RALGPS2 (Homo sapiens): relations recorded in curated interaction databases

RALGPS2 interacts with AIFM1 (IntAct/BioGRID) [PMID 30021884]; BMPR1B (BIND) [PMID 15761153]; CAMSAP2 (IntAct/BioGRID) [PMID 27173435]; CBY1 (IntAct/BioGRID) [PMID 27173435]; CDC25C (IntAct/BioGRID) [PMID 27173435]; CGN (IntAct/BioGRID) [PMID 27173435]; DENND1A (IntAct/BioGRID) [PMID 27173435]; DENND4C (IntAct/BioGRID) [PMID 27173435]; EIF4E2 (IntAct/BioGRID) [PMID 27173435]; GIGYF1 (IntAct/BioGRID) [PMID 27173435]; GIGYF2 (IntAct/BioGRID) [PMID 27173435]; HDAC4 (IntAct/BioGRID) [PMID 27173435]; HNRNPH1 (BioGRID) [PMID 26760575]; HRAS (IntAct/BioGRID) [PMID 30194290, 30639242]; INPP5E (IntAct/BioGRID) [PMID 27173435]; KCTD3 (IntAct/BioGRID) [PMID 27173435]; KIF13B (IntAct/BioGRID) [PMID 27173435]; KRAS (IntAct/BioGRID) [PMID 30194290]; KSR1 (IntAct/BioGRID) [PMID 27173435]; LPIN3 (IntAct/BioGRID) [PMID 27173435]; LRFN1 (IntAct/BioGRID) [PMID 27173435]; MAP3K21 (IntAct/BioGRID) [PMID 27173435]; MAST3 (IntAct/BioGRID) [PMID 27173435]; MYC (BioGRID) [PMID 35013218]; NADK (IntAct/BioGRID) [PMID 27173435].
RALGPS2 interacts with NF1 (IntAct/BioGRID) [PMID 27173435]; NRAS (IntAct/BioGRID) [PMID 30194290]; OSBPL3 (IntAct/BioGRID) [PMID 32296183]; OSBPL6 (IntAct/BioGRID) [PMID 27173435]; PPM1H (IntAct/BioGRID) [PMID 27173435]; PTPN13 (IntAct/BioGRID) [PMID 27173435]; RASAL2 (IntAct/BioGRID) [PMID 27173435]; RTKN (IntAct/BioGRID) [PMID 27173435]; SFN (IntAct/BioGRID) [PMID 15778465, 36931259]; SH3PXD2A (IntAct/BioGRID) [PMID 27173435]; SH3RF3 (IntAct/BioGRID) [PMID 27173435]; SIPA1L1 (IntAct/BioGRID) [PMID 27173435]; SMAD1 (BIND) [PMID 15761153]; SMURF1 (BIND) [PMID 15761153]; SRGAP2 (IntAct/BioGRID) [PMID 27173435]; TANC2 (IntAct/BioGRID) [PMID 27173435]; TGFBR1 (BIND) [PMID 15761153]; YWHAB (IntAct/BioGRID/HPRD) [PMID 15324660, 17353931, 24255178, 28514442, 33961781, 35271311 and 1 more]; YWHAE (IntAct/BioGRID) [PMID 35271311, 36931259]; YWHAG (IntAct/BioGRID/HPRD) [PMID 15324660, 17353931, 28514442, 33961781, 35271311, 36931259]; YWHAH (IntAct/BioGRID) [PMID 28514442, 33961781, 35271311, 36931259]; YWHAQ (IntAct/BioGRID) [PMID 28514442, 33961781, 35271311, 36931259]; YWHAZ (IntAct/BioGRID/HPRD) [PMID 15324660, 17353931, 28514442, 33961781, 35271311, 36931259]; ZBTB21 (IntAct/BioGRID) [PMID 27173435]; ZC3H18 (BioGRID) [PMID 29298432].